Gene list: PMC6822243-MOL2-13-2305-s007.xlsx-d Up-regulated-GN
Species: Homo sapiens
Database: Enrichr library Rummagene signatures
Study: PMC6822243
Set type: gene sets mined from supplementary tables of open-access papers
Resource: https://rummagene.com/

Labelled up (89):
AGTPBP1, AHCTF1, AK1, AKAP12, AKAP9, ANKRD54, APOC1, ARGLU1, ARRB2, ASRGL1, BASP1, BORCS7, CAMKK2, CCDC88B, CD99L2, CIP2A, CKB, CKM, CLIP2, CNP, CNTN1, CPSF7, CRYAB, DNM1, DPYSL2,
DUOX2, DZIP1, ENDOD1, EPDR1, EPS8L2, FBP1, FECH, FNIP1, GFAP, GNA11, GNAO1, GOLM1, GOT2, HBE1, IGSF8, ITGA1, KIF20B, LSAMP, MAP1A, MBP, MRPL44, MT3, NEFH, NEFL, NHP2,
NRGN, NUDT15, PACSIN1, PCYT2, PHIP, PHKB, PLEKHG2, PLP1, PLS1, PYGB, QDPR, RAB3A, RABIF, S100A1, S100B, SCRN1, SEC14L2, SERPINA5, SIK3, SIRT2, SKP1, SPR, STXBP3, SURF1, SYN1,
SYN2, TAX1BP1, TPPP, TRIOBP, TUBB2A, TUBB2B, UCHL1, UQCRC2, UTRN, VPS13C, VPS8, XPNPEP3, ZFYVE19, ZMYND8
